Organism: Homo sapiens
Source: ChEA3 tissue library, colon
Content: genes co-expressed with the factor in samples of this tissue

Co-expressed genes (300):
SUSD6, CASP10, DTX3L, YPEL2, RNF19B, SAMD9L, NOS2, UBE2J1, HK2, ERAP1, MXRA5, GLUL, STAT1, PARP9, IL13RA1, LRP10, IL1R1, SH3GLB1, XBP1, GBP2, EDEM1, TENT5C, ARFGAP3, GBP1, CMIP,
VCAM1, AC234582.1, MXD1, SLC40A1, APOL1, APOL6, JAK1, DUOX2, MAPKAPK2, HLA-DRB1, STOM, CXCL1, KAT2B, H6PD, ITM2B, BTN3A3, IRF1, KCND3, IFNAR1, ENTPD4, NFKBIZ, LHFPL2, TBC1D2B, TAP1, MUC13,
EIF4E3, FURIN, TGOLN2, SLC6A14, CTDSP2, IFI16, PARP14, IGLV2-14, BTN3A1, NCOA1, STS, TAP2, C1S, ZC3H12A, CAP1, LEPROT, SAMD9, ERLEC1, ENPP2, RAB5B, B4GALT1, RNF19A, TMPRSS2, A2M, ST6GAL1,
CLIC5, HECA, CFB, SEL1L, SH3PXD2A, ACVRL1, IGHV4-59, IGHJ5, MMP12, HERPUD1, TNIP3, EPSTI1, PLEKHG1, GNAQ, SLFN11, PIM2, KLF13, CLINT1, ITSN2, PTPRJ, CREB3L2, CNDP2, SLC46A3, IGHJ4, DUOXA2,
MAP3K5, RNF213, IGKV1D-39, SOCS1, LUM, CDC42SE2, RIPK1, CTSS, TP53INP1, SEMA4B, COL14A1, EDEM3, SERP1, IRF4, IGHJ3P, PIK3C2B, CREBL2, PARM1, KLF3, ARL6IP5, RALB, GBP3, ETV6, C6orf89, MAN2B1,
RAP1B, TNIP1, IGLC1, ERGIC1, PDGFRA, IGKC, NLRC5, ATP2A3, IGLV1-51, LITAF, SEC24A, NCOA7, SNRK, GK, IGKV2-28, SBNO2, WBP1L, IL4R, WASF2, ETS2, HLA-DRA, IGHJ3, IFNAR2, IGKV3-15, CPA3,
GSKIP, ETS1, RAB31, IGHA1, FNDC3A, IGKV2-30, DNAJC3, N4BP1, STING1, IRF2, CCNG2, IL7R, SARAF, IGKJ2, ADD1, CDC50A, ANKRD13A, ATP1B1, FOSL2, NAMPT, BTG1, IGLC2, IFNGR1, PTK2B, MOB3B,
STAT2, EEIG2, SEL1L3, HGSNAT, C2, EFCAB14, MCL1, ANTXR2, PICALM, PNRC1, HIPK1, ZFAND3, PLEKHS1, IGLV2-23, ASS1, FAM107B, CFH, APOL2, LAX1, MUC4, MARF1, STAT5A, SFMBT2, DDX60, IGKJ4,
LAPTM4A, GALNT7, IGKJ1, ADGRG7, STK24, RGS5, CXCL3, TRBJ1-6, ERP44, MDFIC, ACTR2, IGKV1-5, AEBP1, CAST, IGHV2-5, CD68, CORO2A, C1RL, SLCO2A1, BCL3, APAF1, SMARCA2, GTPBP1, ITGB6, SLC44A4,
ATP10B, PLAC8, MGAT1, RNF145, SNAP23, OR2I1, CPEB4, DMBT1, TOMM20P2, EHBP1L1, IGHV4-4, KIF13B, FOXO1, COL15A1, SH3BGRL, DUSP22, IDH2, GMDS, PLXNC1, CELF2, UBD, ITGA4, STK17B, SNX19, SERPINB1,
BDKRB2, DPYD, SPIC, ARPC5, ANGPTL2, IGLV2-18, FNBP1, GLCCI1, PLS1, RAB1A, MFSD6, SOCS3, YPEL5, IGLC3, AC245015.1, SAP30L, CCDC88C, NBL1, PHKB, ADGRL2, CD93, C1QB, BACE2, TRANK1, HIVEP2,
IGHV3-33, IGKJ5, CH17-60O17.5, REG1A, TLE1, SNX9, MTND4LP13, CCDC71L, LRRFIP1, MYO1E, SRGN, LIPA, VOPP1, RAPGEF1, PSEN1, ARHGEF6, SLC15A3, CYBB, IL18R1, TRBJ1-5, CCNI, UBXN4, SELENOP, CHST2, PIK3AP1

Transcription factor: STAT3 (signal transducer and activator of transcription 3)
